regulation of integrin activation
Macaca mulatta, Gene Ontology annotations

Any process that modulates the frequency, rate, or extent of integrin activation.

Identifier: GO:0033623
Synonyms: regulation of integrin complex activation
Parent terms: is a regulation of protein-containing complex assembly
Regulates: regulates integrin activation
Child terms with annotated genes: negative regulation of integrin activation (2); positive regulation of integrin activation (8)
Aspect: biological process
Evidence codes: IEA electronic annotation

Genes annotated directly (3):
- FARP2 (FERM, ARH/RhoGEF and pleckstrin domain protein 2): involved in, IEA
- FBLIM1 (filamin binding LIM protein 1): involved in, IEA
- SELP (selectin P): involved in, IEA

Further genes annotated to more specific terms (10):
- CDH17 (cadherin 17)
- CXCL13 (C-X-C motif chemokine ligand 13)
- F7HJH1
- FERMT1 (FERM domain containing kindlin 1)
- FERMT2 (FERM domain containing kindlin 2)
- JAM3 (junctional adhesion molecule 3)
- PIEZO1 (piezo type mechanosensitive ion channel component 1)
- PTGER4 (prostaglandin E receptor 4)
- RAP1B (RAP1B, member of RAS oncogene family)
- SKAP1 (src kinase associated phosphoprotein 1)
